HSPA12A
Homo sapiens, miEAA, NPInter mature

microRNAs (11):
- hsa-miR-149-3p
- hsa-miR-221-3p
- hsa-miR-26a-1-3p
- hsa-miR-26a-2-3p
- hsa-miR-3064-3p
- hsa-miR-329-3p
- hsa-miR-339-5p
- hsa-miR-423-3p
- hsa-miR-4302
- hsa-miR-649
- hsa-miR-6504-3p
